GO term: ephrin receptor signaling pathway
Species: Gallus gallus
Database: Gene Ontology annotations
Description: The series of molecular signals initiated by ephrin binding to its receptor, and ending with the regulation of a downstream cellular process, e.g. transcription.
Identifier: GO:0048013
Synonyms: Eph receptor signaling pathway; Eph receptor signalling pathway
Parent terms: is a cell surface receptor protein tyrosine kinase signaling pathway
Aspect: biological process
Evidence codes: IBA biological aspect of ancestor; IEA electronic annotation; ISS sequence or structural similarity

Genes annotated directly (9):
- EPHA8 (EPH receptor A8): involved in, IBA; IEA
- EFNB1 (ephrin B1): involved in, IEA; IBA
- EFNA2 (ephrin A2): involved in, IEA; IBA; ISS
- EPHA2 (EPH receptor A2): involved in, IBA; IEA
- EFNA5 (ephrin A5): involved in, IEA; IBA; ISS
- EPHB2 (EPH receptor B2): involved in, IBA; ISS
- EPHA5 (EPH receptor A5): involved in, IBA; ISS
- CRK (CRK proto-oncogene, adaptor protein): involved in, ISS; IEA
- ANKS1A (ankyrin repeat and sterile alpha motif domain containing 1A): involved in, IBA; IEA

Genes annotated directly: involved in, IBA (7):
ANKS1B, CHN1, EPHA10, EPHA6, EPHB6, LOC421419, NCK1

Genes annotated directly: involved in, IBA; IEA; ISS (5):
EPHB3 EPHA3 EPHB1 EPHA4 EPHA7

Genes annotated directly: involved in, IEA (6):
- NGEF (neuronal guanine nucleotide exchange factor)
- EFNB2 (ephrin B2)
- ABL1 (ABL proto-oncogene 1, non-receptor tyrosine kinase)
- NTRK2 (neurotrophic receptor tyrosine kinase 2)
- SIPA1L1 (signal induced proliferation associated 1 like 1)
- EPHA1 (EPH receptor A1)
